Lactobacillus helveticus DPC 4571: curated Gene Ontology annotations
Source: UniProt-GOA
Evidence codes: ISS sequence or structural similarity

aminopeptidase activity (molecular function, GO:0004177)
- pip (Proline iminopeptidase): enables, ISS
